Organism: Homo sapiens
Source: miEAA, GO Annotations indirect mature

microRNAs (369):
hsa-miR-181a-5p, hsa-miR-30b-3p, hsa-miR-361-5p, hsa-miR-374a-5p, hsa-miR-8082, hsa-miR-3665, hsa-miR-1304-3p, hsa-miR-670-3p, hsa-miR-6088, hsa-miR-3924, hsa-miR-7158-3p, hsa-miR-539-3p, hsa-miR-424-5p, hsa-miR-4799-3p, hsa-miR-5699-5p, hsa-miR-4294, hsa-miR-588, hsa-miR-5585-5p, hsa-miR-6499-3p, hsa-miR-3692-3p, hsa-miR-378d, hsa-miR-376b-5p, hsa-miR-34b-3p, hsa-miR-192-5p, hsa-miR-548ar-5p,
hsa-miR-6766-3p, hsa-miR-29b-1-5p, hsa-miR-4776-3p, hsa-miR-6793-5p, hsa-miR-454-3p, hsa-miR-548au-5p, hsa-miR-1226-3p, hsa-miR-4328, hsa-miR-497-5p, hsa-miR-376c-3p, hsa-miR-1200, hsa-miR-6847-3p, hsa-miR-4738-3p, hsa-miR-4770, hsa-miR-1229-3p, hsa-miR-19b-3p, hsa-miR-6793-3p, hsa-miR-6760-5p, hsa-miR-1277-5p, hsa-miR-3192-5p, hsa-miR-455-3p, hsa-miR-297, hsa-miR-6844, hsa-miR-548c-5p, hsa-miR-4753-3p,
hsa-miR-6779-5p, hsa-miR-3198, hsa-miR-548o-5p, hsa-miR-7108-3p, hsa-miR-561-5p, hsa-miR-219b-5p, hsa-miR-4464, hsa-miR-6890-3p, hsa-miR-4638-3p, hsa-miR-6878-5p, hsa-miR-590-5p, hsa-miR-6777-3p, hsa-miR-32-5p, hsa-miR-4439, hsa-miR-545-3p, hsa-miR-591, hsa-miR-2276-3p, hsa-miR-6821-3p, hsa-miR-381-3p, hsa-miR-4781-3p, hsa-miR-511-3p, hsa-miR-155-5p, hsa-miR-3666, hsa-miR-1265, hsa-miR-2053,
hsa-miR-6864-5p, hsa-miR-1286, hsa-miR-30b-5p, hsa-miR-1264, hsa-miR-194-5p, hsa-miR-4701-5p, hsa-miR-3187-3p, hsa-miR-676-5p, hsa-miR-943, hsa-miR-6501-5p, hsa-miR-3189-5p, hsa-miR-376c-5p, hsa-miR-4728-5p, hsa-miR-892b, hsa-miR-578, hsa-miR-4716-5p, hsa-miR-4666a-5p, hsa-miR-6514-3p, hsa-miR-142-3p, hsa-miR-548ak, hsa-miR-4534, hsa-miR-362-3p, hsa-miR-411-5p, hsa-miR-3940-5p, hsa-miR-3611,
hsa-miR-8068, hsa-miR-510-3p, hsa-miR-575, hsa-miR-548o-3p, hsa-miR-590-3p, hsa-miR-4764-5p, hsa-miR-6134, hsa-miR-149-3p, hsa-miR-6868-5p, hsa-miR-5589-5p, hsa-miR-3944-5p, hsa-miR-1289, hsa-miR-15b-5p, hsa-miR-127-5p, hsa-miR-922, hsa-miR-648, hsa-miR-628-3p, hsa-miR-92a-3p, hsa-miR-4782-3p, hsa-miR-603, hsa-miR-4505, hsa-miR-4722-5p, hsa-miR-338-5p, hsa-miR-548h-5p, hsa-miR-195-5p,
hsa-miR-301a-3p, hsa-miR-508-3p, hsa-miR-504-3p, hsa-miR-548ay-5p, hsa-miR-452-5p, hsa-miR-5571-3p, hsa-miR-551b-5p, hsa-miR-5588-5p, hsa-miR-4435, hsa-miR-143-3p, hsa-miR-618, hsa-miR-183-5p, hsa-miR-378a-5p, hsa-miR-606, hsa-miR-6757-3p, hsa-miR-106a-5p, hsa-miR-329-3p, hsa-miR-657, hsa-miR-3119, hsa-miR-514a-5p, hsa-miR-24-3p, hsa-miR-630, hsa-miR-548a-5p, hsa-miR-6867-5p, hsa-miR-519b-3p,
hsa-miR-6817-3p, hsa-miR-6509-5p, hsa-miR-548d-5p, hsa-miR-4318, hsa-miR-6883-5p, hsa-miR-6514-5p, hsa-miR-6511a-5p, hsa-let-7f-1-3p, hsa-miR-4708-5p, hsa-miR-151a-3p, hsa-miR-4507, hsa-miR-548am-5p, hsa-miR-325, hsa-miR-16-5p, hsa-miR-6790-3p, hsa-miR-4719, hsa-miR-449a, hsa-miR-645, hsa-miR-3612, hsa-miR-892c-3p, hsa-miR-143-5p, hsa-miR-567, hsa-let-7b-5p, hsa-miR-32-3p, hsa-miR-301b-3p,
hsa-miR-548j-5p, hsa-miR-6509-3p, hsa-miR-3652, hsa-miR-3928-5p, hsa-miR-6776-5p, hsa-miR-145-5p, hsa-miR-559, hsa-miR-449b-5p, hsa-miR-3973, hsa-miR-378e, hsa-miR-759, hsa-miR-4284, hsa-miR-6811-3p, hsa-miR-6799-5p, hsa-miR-5579-3p, hsa-miR-339-5p, hsa-miR-5693, hsa-miR-653-5p, hsa-miR-4295, hsa-miR-383-3p, hsa-miR-4799-5p, hsa-miR-146a-5p, hsa-miR-3689a-3p, hsa-miR-650, hsa-miR-3123,
hsa-miR-4436b-5p, hsa-miR-4324, hsa-miR-574-5p, hsa-miR-17-5p, hsa-miR-98-5p, hsa-miR-377-3p, hsa-miR-215-5p, hsa-miR-130a-3p, hsa-miR-7856-5p, hsa-miR-1910-3p, hsa-miR-205-5p, hsa-miR-607, hsa-miR-548i, hsa-miR-196a-5p, hsa-miR-1244, hsa-miR-375-3p, hsa-miR-5698, hsa-miR-3135b, hsa-miR-342-5p, hsa-miR-548ao-5p, hsa-miR-6131, hsa-miR-6742-5p, hsa-miR-98-3p, hsa-miR-214-5p, hsa-miR-3124-3p,
hsa-miR-378c, hsa-miR-100-3p, hsa-miR-1285-5p, hsa-miR-1827, hsa-miR-6806-3p, hsa-miR-1256, hsa-miR-3680-5p, hsa-miR-3128, hsa-miR-4430, hsa-miR-4537, hsa-miR-3940-3p, hsa-miR-548b-5p, hsa-miR-3064-3p, hsa-miR-5087, hsa-miR-378b, hsa-miR-337-3p, hsa-miR-4445-5p, hsa-let-7a-3p, hsa-miR-218-5p, hsa-miR-8055, hsa-miR-485-3p, hsa-miR-378a-3p, hsa-miR-7705, hsa-miR-190a-3p, hsa-miR-219a-5p,
hsa-miR-548ad-5p, hsa-miR-6873-3p, hsa-miR-1323, hsa-miR-548w, hsa-miR-7110-3p, hsa-miR-6516-5p, hsa-miR-3136-5p, hsa-miR-6792-5p, hsa-miR-95-5p, hsa-miR-15a-5p, hsa-miR-197-3p, hsa-miR-3941, hsa-miR-335-5p, hsa-miR-670-5p, hsa-miR-4720-5p, hsa-miR-2115-3p, hsa-miR-300, hsa-miR-7975, hsa-miR-6841-5p, hsa-miR-4758-3p, hsa-miR-875-5p, hsa-miR-888-3p, hsa-miR-4735-5p, hsa-miR-548s, hsa-miR-6741-5p,
hsa-miR-3689c, hsa-miR-3149, hsa-miR-3663-5p, hsa-miR-384, hsa-miR-4666a-3p, hsa-miR-1236-3p, hsa-miR-4280, hsa-miR-6785-5p, hsa-miR-873-5p, hsa-miR-4263, hsa-miR-568, hsa-miR-203b-3p, hsa-miR-4775, hsa-miR-3922-5p, hsa-miR-4676-3p, hsa-miR-1261, hsa-miR-4756-3p, hsa-miR-122-5p, hsa-miR-4748, hsa-miR-3682-5p, hsa-miR-548ap-5p, hsa-miR-129-5p, hsa-miR-34c-5p, hsa-miR-5089-3p, hsa-miR-6780a-5p,
hsa-miR-548au-3p, hsa-miR-4477b, hsa-miR-5580-3p, hsa-miR-4789-3p, hsa-miR-5011-5p, hsa-miR-5787, hsa-miR-4789-5p, hsa-miR-3919, hsa-miR-548ae-5p, hsa-miR-576-5p, hsa-let-7b-3p, hsa-miR-548as-5p, hsa-miR-8485, hsa-miR-7515, hsa-miR-6722-5p, hsa-miR-1-5p, hsa-miR-4309, hsa-miR-6838-5p, hsa-miR-18b-5p, hsa-miR-3662, hsa-miR-3184-3p, hsa-miR-4676-5p, hsa-miR-7702, hsa-miR-193a-3p, hsa-miR-6882-5p,
hsa-miR-542-3p, hsa-miR-378i, hsa-miR-4735-3p, hsa-miR-378h, hsa-miR-519a-3p, hsa-miR-193b-3p, hsa-miR-744-3p, hsa-miR-18a-5p, hsa-miR-130b-5p, hsa-miR-3179, hsa-miR-193b-5p, hsa-miR-6855-5p, hsa-miR-548aq-5p, hsa-miR-802, hsa-miR-4705, hsa-miR-140-5p, hsa-miR-544b, hsa-miR-548bb-5p, hsa-miR-7106-5p, hsa-miR-130b-3p, hsa-miR-3170, hsa-miR-3671, hsa-miR-1273h-5p, hsa-miR-378f, hsa-miR-4423-5p,
hsa-miR-1-3p, hsa-miR-92a-2-5p, hsa-miR-6884-3p, hsa-miR-548ab, hsa-miR-519c-3p, hsa-miR-422a, hsa-miR-7977, hsa-miR-4715-3p, hsa-miR-5186, hsa-miR-3165, hsa-miR-1238-3p, hsa-miR-223-5p, hsa-miR-21-5p, hsa-miR-548y, hsa-miR-548ax, hsa-miR-3689b-3p, hsa-miR-124-3p, hsa-miR-34a-5p, hsa-miR-9-5p

microRNA set: retinoid metabolic process (GO:0001523)
